# extracellular region (part 2 of 2)

Organism: Rattus norvegicus
Source: Gene Ontology annotations
Aspect: cellular component
Evidence codes: EXP inferred from experiment; IBA biological aspect of ancestor; IDA direct assay; IEA electronic annotation; IMP mutant phenotype; ISO sequence orthology; ISS sequence or structural similarity; NAS non-traceable author statement; TAS traceable author statement

The space external to the outermost structure of a cell. For cells without external protective or external encapsulating structures this refers to space outside of the plasma membrane. This term covers the host cell environment outside an intracellular parasite.

Genes annotated directly, continued:
- Prl3b1: is active in, IBA | located in, IDA PMID:3972167; TAS; IEA
- Proc: is active in, IBA | located in, IDA PMID:16522789; IEA; ISO
- Procr: is active in, IBA | located in, IDA PMID:25688263
- Pros1: is active in, IBA | located in, IDA PMID:16995903; IEA; ISO
- Prss1: is active in, IBA | located in, IDA PMID:3833185; IEA; ISO
- Prss8: located in, IDA PMID:12506133; IEA
- Psap: is active in, IBA | located in, EXP PMID:3048385; EXP PMID:8573994; EXP PMID:8601692; ISS; 2 more
- Pspn: is active in, ISS; IBA; IEA; ISO | located in, ISS; IEA; ISO
- Ptgds: is active in, IBA | located in, IDA PMID:17259069; IDA PMID:8815894; ISS; IEA; 1 more
- Pth: is active in, IBA; IEA; ISO | located in, IDA PMID:23094155; IEA; ISS; ISO
- Ptn: is active in, IBA | located in, IDA PMID:12057922; IDA PMID:17881084; TAS; ISS; 2 more
- Ptprg: located in, IDA PMID:9016795
- Ptprz1: located in, IDA PMID:15708477; IEA; ISO
- Pyy: is active in, IBA; ISO | located in, IDA PMID:17065340; IEA; ISO
- Pzp2: located in, EXP PMID:1725450; IEA
- Qsox1: is active in, IBA | located in, EXP PMID:11278790; EXP PMID:12354420; ISS; IEA; 1 more
- Ramp1: located in, IDA PMID:11847213
- Rarres2: located in, IDA PMID:31588871; IEA; ISO
- Rbp4: is active in, IBA; ISO | located in, IDA PMID:18819112; IDA PMID:4708098; IEA; ISO
- Reg1a: is active in, IBA | located in, IDA PMID:1886885; IEA
- Reg3b: is active in, IBA; ISO | located in, IDA PMID:11066135; ISS; IEA; ISO
- Reg3g: colocalizes with, IEA | is active in, IBA; ISO | located in, IEA; ISO
- Reln: is active in, ISO | located in, IDA PMID:18449964; ISS; IEA; ISO
- Ren: is active in, IBA; ISO | located in, IDA PMID:1278112; ISS; IEA; ISO
- Retn: is active in, IBA | located in, IDA PMID:16125524; IEA; ISO
- Retnlg (resistin-like gamma): is active in, IBA | located in, IEA; ISS
- Rnls: is active in, IBA | located in, IDA PMID:23314744; IEA; ISO
- Rnpep (arginyl aminopeptidase): is active in, IBA | located in, IDA PMID:16619500; IDA PMID:9405297; IEA
- Rplp1l3 (ribosomal protein lateral stalk subunit P1 like 3): located in, EXP PMID:1752363; IEA
- S100a8: located in, IDA PMID:15221771; IEA; ISO
- S100a9 (S100 calcium binding protein A9): located in, IDA PMID:15221771; ISS; IEA; ISO
- S100b: is active in, IBA; IEA; ISO | located in, IDA PMID:21098642; ISS; IEA
- Samd1: is active in, IEA; ISO | located in, ISO
- Scgb1a1: is active in, IBA | located in, IDA PMID:21787397; IEA; ISO
- Scgb1d4: is active in, IBA | located in, TAS PMID:6292830; IEA
- Scgb2a1: is active in, IBA | located in, TAS PMID:6294095; IEA; ISO
- Scgb3a1: located in, TAS PMID:12406855; IEA; ISO
- Scpppq1 (secretory calcium-binding phosphoprotein proline-glutamine rich 1): located in, EXP PMID:16674676; IEA
- Sct: is active in, IBA | located in, IDA PMID:19805236; IDA PMID:3047699; IEA; ISO
- Selenop: is active in, IBA | located in, EXP PMID:2037562; IEA; ISO
- Sell: is active in, IBA | located in, IDA PMID:22521742
- Selp: is active in, IBA | located in, IDA PMID:18471420; ISO
- Sema3a: is active in, IBA | located in, TAS PMID:12077190; IEA
- Serpina1: is active in, IBA | located in, IDA PMID:17634200; IEA; ISO
- Serpina3n: is active in, IBA | located in, IDA PMID:2439511; IEA; ISO
- Serpina7: is active in, IBA | located in, IDA PMID:1520259; TAS PMID:7964287; IEA
- Serpinc1: located in, IDA PMID:7930519; IEA; ISO
- Serpine1: is active in, IBA | located in, IDA PMID:10717410; IDA PMID:17071586; IDA PMID:20083474; IEA; 1 more
- Serpine2: is active in, IBA | located in, IDA PMID:16192390; IEA; ISO
- Serpinf1 (serpin family F member 1): located in, IDA PMID:17653050; IDA PMID:19575033; IEA; ISO
- Serpinf2 (serpin family F member 2): located in, IDA PMID:10423332; IEA; ISO
- Serping1: is active in, IBA | located in, IDA PMID:1505923; IEA; ISS; ISO
- Serpini1: is active in, IBA | located in, EXP PMID:10642518; IEA; ISS; ISO
- Sfrp4: is active in, IBA | located in, IDA PMID:12960062; ISS; IEA; ISO
- Sftpa1: is active in, IBA | located in, IDA PMID:11472975; ISS; IEA; ISO
- Sftpb: located in, IDA PMID:11704537; IEA
- Sftpc: is active in, IBA | located in, IDA PMID:11704537; IEA; ISO
- Sftpd: is active in, IBA | located in, IDA PMID:11472975; IEA; ISO
- Shbg: is active in, IBA | located in, TAS PMID:15222128; IEA
- Shh: is active in, IBA; ISO | located in, IDA PMID:19139721; IDA PMID:21182949; ISS; IEA; 1 more
- Slit1: is active in, IBA | located in, IDA PMID:15632296; IEA; ISO
- Smgc: located in, TAS PMID:15256252
- Smim20: located in, EXP PMID:22963497; EXP PMID:30251651; EXP PMID:30609107; EXP PMID:31422055; 2 more
- Smpd1: is active in, IBA; ISO | located in, IDA PMID:17259995; IEA; ISO
- Smpdl3a: is active in, ISS; IBA; ISO | located in, IEA; ISS; ISO
- Smr3b: is active in, IBA | located in, IDA PMID:8112327; IEA
- Sod1: located in, IDA PMID:22572742; IEA; ISO
- Sod3: is active in, ISO | located in, IDA PMID:8643556; IEA; ISO
- Sost: is active in, IBA | located in, IDA PMID:15199066; IEA
- Sparc: located in, IDA PMID:18758911; IDA PMID:2322281; IEA; ISO
- Spink1: located in, EXP PMID:3597401; IDA PMID:7526044; IEA; ISO
- Spink4: located in, TAS PMID:15060002; IEA
- Spp1: is active in, IBA | located in, TAS PMID:12162503; IDA PMID:18758911; ISS; IEA; 1 more
- Spx: is active in, IBA | located in, ISS; IEA; ISO; ISS (produced by pancreatic endocrine cell) PMID:17284679
- Sst: is active in, IBA | located in, IDA PMID:18992283; EXP PMID:26561648; IEA; ISO
- St14: located in, IDA PMID:15669920; ISO
- St6gal1 (ST6 beta-galactoside alpha-2,6-sialyltransferase 1): located in, EXP PMID:11278697; EXP PMID:3121604; IEA
- Svs4: is active in, IBA | located in, IDA PMID:10583398; IDA PMID:14717694; IEA
- Tac1: is active in, IBA | located in, IDA PMID:13307; IDA PMID:18337316; ISS; IEA; 1 more
- Tafa5: is active in, IBA | located in, IDA PMID:29453251; IEA; ISO
- Tcn2: is active in, IBA; ISO | located in, IDA PMID:1201244; ISS; IEA; ISO
- Tf: is active in, IBA; ISO | located in, IDA PMID:17350134; IEA; ISO
- Tff1: is active in, IBA | located in, IDA PMID:11903739; IEA
- Tfpi: is active in, IBA | located in, IDA PMID:12083485; IEA; ISO
- Tfrc: located in, IDA PMID:21437659; IEA; ISO
- Tg: is active in, IBA | located in, IDA PMID:11884402; IDA PMID:16648292; ISS; IEA; 1 more
- Tgfa: is active in, IBA; ISO | located in, IDA PMID:11487584; IEA; ISO
- Tgfb1: is active in, IBA | located in, IDA PMID:16837651; IEA; ISS; ISO
- Tgfb2 (transforming growth factor, beta 2): is active in, IBA | located in, IDA PMID:12595240; IEA; ISS; ISO
- Tgfb3: is active in, IBA | located in, IDA PMID:16891311; IEA; ISS
- Tgfbr3: located in, EXP PMID:1657406; IDA PMID:2592419; IEA
- Thbd: located in, IDA PMID:12611420
- Thbs1: located in, IDA PMID:16754856; IEA; ISO
- Thpol1 (thrombopoietin like 1): located in, IDA PMID:11776309; IEA; ISS; ISO | is active in, IBA
- Timp2: located in, IDA PMID:15901773; IEA
- Timp4: located in, IDA PMID:12707244; IEA
- Tnf: is active in, IDA (part of microglial cell) PMID:25049354; IBA; ISO | located in, IDA PMID:12364855; IDA PMID:16269520; IDA PMID:16525716; IDA PMID:19472295; 3 more
- Tnfaip6: is active in, IBA | located in, IDA PMID:22912904; IEA; ISO
- Tnfrsf11b: located in, IDA PMID:22353912; IEA; ISO
- Trem1: is active in, ISO | located in, ISO
- Tslp: is active in, IBA; ISO | located in, ISO
- Ttr: is active in, IBA; IEA; ISO | located in, IDA PMID:11995998; IEA; ISO
- Ucn2: is active in, IBA; ISO | located in, IDA PMID:17283244; IEA; ISO
- Ucn3: is active in, IBA; IEA; ISO | located in, IEA
- Umod: is active in, IBA; ISO | located in, IDA PMID:16807540; ISS; IEA; ISO
- Uts2: is active in, IBA | located in, IDA PMID:17184580; IEA
- Vcam1: is active in, IBA | located in, IDA PMID:22521742; ISS; IEA; ISO
- Vegfa: is active in, IBA | located in, IDA PMID:15034080; IDA PMID:18758911; IEA; ISO
- Vtn (vitronectin): located in, IDA PMID:17567740; IEA; ISO
- Vwf (von Willebrand factor): located in, IDA PMID:12217600; IEA; ISO
- Wfdc1: is active in, IBA | located in, IDA PMID:7665628; IEA
- Wnt5a: is active in, IBA | located in, IDA PMID:16243537; IEA; ISS; ISO
- Wnt7b (Wnt family member 7B): located in, IDA PMID:18177422; IEA; ISO
- Xdh: is active in, IBA | located in, IDA PMID:14728722; IEA

Genes annotated directly: located in, IEA (460):
4930438A08Rikl, AABR07006242.1, AABR07006691.1, AABR07030143.1, AABR07034632.1, AABR07034648.1, AABR07035218.1, AABR07051244.1, AABR07062238.1, Abcb6, Abhd15, Abo, Abo3, Adamts1, Adamts10, Adamts6, Adamts7, Adcy10, Adpgk, Ak7, Albfm1, Ang2, Angptl2, Angptl6, Apbh,
Apoc4, Apol11a, Apol2, Apol3l1, Apol7a, Apol7bl1, Apol9a, Apol9a-Apol7a, Apold1, Aqp4, Art5, Avgr1, Bag6, Baiap3, Bpifa2f, Bpifa3, Bpifa6, Bpifb2, Bpifb3, Bpifb4, Bpifb5, Bpifb6, Bpifb9a, Brinp2, Brinp3,
Btbd17, C10h17orf67, C18h18orf54, C1h6orf120, C1ql1, C2h1orf56, C5l1, Ca11, Ccdc126, Ccdc39, Ccdc40, Ccdc57, Ccdc88c, Ccl19, Ccl21, Ccl22, Ccl25, Cd109, Cd160, Cd70, Cd9, Cemip, Ces5a, Cfap221, Cfap43,
Cfap45, Cfap53, Cfap54, Cfhr2l1, Cgref1, Clca1, Clps, Clpsl2, Cntn4, Coch, Col10a1, Col11a2, Col22a1, Col24a1, Col26a1, Col5a2, Col7a1, Col8a1, Col8a2, Corin, Cpa5, Cpn2, Crim1, Cst12, Cst6,
Cstdc1, Ctrb1, Cwh43, Cxcl11, Cxcl14, Daw1, Deaf1, Defa7, Defb105a, Defb105b, Defb13, Defb15, Defb18, Defb19, Defb2, Defb20, Defb22, Defb23, Defb24, Defb25, Defb26, Defb27, Defb28, Defb29, Defb30,
Defb34, Defb36, Defb40, Defb42, Defb47, Defb49, Defb50, Dhrs13, Dio2, Dipk2b, Dnaaf11, Dnaaf19, Dnaaf2, Dnaaf3, Dnaaf4, Dnah1, Dnah11, Dnah5, Dnah9, Dnai1, Dnase1l2, Dpcd, Dpp7, Dpt, Drc4,
Egfem1, Emid1, Emilin3, Endou, Enox1, Enox2, ENSRNOG00000063830, ENSRNOG00000064389, ENSRNOG00000064832, ENSRNOG00000065406, ENSRNOG00000066520, ENSRNOG00000067766, ENSRNOG00000068915, ENSRNOG00000069701, ENSRNOG00000069815, ENSRNOG00000070159, ENSRNOG00000070810, ENSRNOG00000070986, Esm1, Fam24a, Fam24b, Fam3a, Fam3b, Fbln2, Fcer1a,
Fcgbp, Fcgbpl1, Fgf6, Fgl2, Fibcd1, Fibin, Fndc1, Frzb, Fstl4, Galnt1, Galp, Gatd1, Gdf1, Glipr1, Glt1d1, Gmnc, Gnptg, Gphb5, Gpx6, Guca2a, Guca2b, Hhip, Hhipl2, Hmgb1l2, Hnrnpa2b1,
Htra4, Hyal6, Ifna16l1, Ifna1l1, Ifna2, Ifna4l2, Igfals, Igkv6d-21, Igkvl15, Igsf1, Il15ra, Il16, Il17b, Il17rb, Il1r2, Il22ra2, Insl6, Invs, Islr, Ism1, Ism2, Itfg1, Itgbl1, Itih1, Itih2,
Itih5, Itih6, Jhy, Kap, Katnip, Kif27, Klk4, Krt10, Lao1, Lcn15l1, Lcn3, Lcn4l2, Lcn6, Lcn8, Lcn9, Leap2, Lgals7, Lgals9, Lgi2, LOC100909643, LOC100911252, LOC100912314, LOC100912356, LOC102547035, LOC108351994,
LOC120093139, LOC120093819, LOC120102889, LOC120103160, LOC120103163, LOC134478986, LOC134478991, LOC134480016, LOC134483981, LOC134485624, LOC134486330, LOC134487075, LOC134487076, LOC134487077, LOC286987, Lrcol1, Ltb, Ly6g5b, Ly6g5c, Lypd8l1, Lypd8l2, Matn1, Matn2, Matn4, Mdk,
Megf6, Mettl24, Mia, Mmp21, Msmb, Mtcl1, Mtcl3, Muc19, Muc6, Mug2, Mug5, Mug6, Mup4l3, Mup4l4, Mup5, Mustn1, Nek10, Nherf1, Nme5, Nme7, Nms, Npb, Nptx2, Nsun2, Ntn5,
Nts, Nxpe4, Nxph1, Nxph2, Nxph3, Nxph4, Oc90, Odad3, Odad4, Ofd1, Olr1, Oosp4a, Osm, Otog, Otogl, Otor, Otos, Pamr1, Papln, Pate14l3, Pcolce, Pcolce2, Pdcd6ip, Pdgfrl, Pepf,
Pinlyp, Pkd1, Pla2g12a, Pla2g12b, Pla2g2c, Pla2r1, Plac1, Plaur, Pnoc, Ppbp, Ppial4g, Prb1, Prh1, Prl2c1, Prl3a1, Prl3d1, Prl3d1l2, Prl5a2, Prl7a4, Prl8a2, Prl8a3, Prlh, Prok2, Prp15, Prp2,
Prp25l1, Prpmp5, Prr4, Prrg1, Prrg4, Prss12, Prss23, Prss27, Prss35, Prss37, Prss53, Prss54, Prxl2a, Psapl1, Pth2, Qpct, Qrfp, Rfx3, Rln1, Rln3, Rnase1, Rnase10, Rnase12, Rnase13, Rnase1l1,
Rnase1l2, Rnase9, Rsph4a, Rup2, Rup2l2, Saa4, Saal1, Scgb1b24, Scgb1c1, Scgb2b2, Scgb2b24, Scgn, Scpep1, Scrg1, Sdcbp, Sdf2, Sdf2l1, Sema3b, Sema3f, Sema3g, Serpina3a, Serpinb3, Serpinb3a, Serpinb6a, Serpinb8,
Serpinh1, Smpd3, Smpd5, Smpdl3b, Smr3a, Spag11a, Spag11b, Spag11bl1, Spag16, Spag17, Spag6l, Sparcl1, Spata20, Spef2, Spink13, Spink1l, Spink9, Spint1, Spp2, Ssc4d, Sslp1l1, Sspo, St3gal1, St3gal2, St3gal3,
Stard7, Stath, Stk36, Tecta, Thbs2, Thbs3, Them6, Tmprss11b, Tmprss11c, Tmprss11d, Tmprss11f, Tmprss11g, Tmprss2, Tmx1, Tnfsf18, Tnfsf8, Tnfsf9, Trem2, Ttll1, Ucn, Ulk4, Ush2a, Uts2b, Vangl1, Vwa7,
Vwce, Wfdc15a, Wfdc6a, Wfdc6b, Wfdc8, Wnt5b, Wwp2, Zfp653, Zpbp, Zpbp2

Genes annotated directly: is active in, IBA | located in, IEA (212):
Mcpt1l1, Ifnk, Prl4a1, Gkn2, Cstdc2, Meltf, Serpina4, Ifna4, LOC134485743, Ratnp-3b, Defb10, Serpina3m, Ngp, Svs6, LOC108348181, Tnfsf13b, Svs3a, Prl7c1, Olfml2b, AC093995.2, LOC120103158, Obp3, Vmo1, Reg4, Pglyrp3,
Serpina3l, Serpinb12, Mcpt4, Bmp15, Tnfsf13, Serpine3, Fstl5, Svs3b, Fgf17, Prss3bl1, Serpinb7, Mptx1, Wfdc12, Sval1, Defa9, Scgb1d2, Fgf19, Serpinb6b, Prl7b1, Serpina1fl2, Scgb1b30, Tnfsf11, Defa31, Prl8a9, Wfdc3,
Pappa2, Mcpt8, Wnt8b, Lcn4, Ccl6, Inhbc, Prss34, Nepn, Bsph2, 1810009J06Rikl, Ccn1, Prss3b, Olfm5, Defa24, Tpsb2, Serpinb6e, Lefty2, Vegp2, Obp2bl1, Defb11, Vcsa2, Cts7l1, Ccl12, Defb9, Tll1,
Klk15, Egfl8, Prrg3, Mifl2, Bmp8b, Serpinb10, Olfml3, Ifna5, Prl8a5, Crispld2, Cst9l, Wnt6, Csn1s2b, Retnla, Csn1s2a, Defb37, Defal1, Serpinb1b, LOC102554637, Wap, Svs5, Creg2, Ctf1, Pglyrp4, Prl7d1,
Crisp2, Serpina11, Gdf9, Serpinb9b, Dkk4, Spink14, Obp1f, Tinag, Defb17, Bpifc, Serpinb9d, Prss2l1, Defa6, Defb33, Serpina3c, Serpinb11, Spint3, Lyg1, Wif1, Kng2l1, Cfhr2, Lcn12, Serpina3j, Serpina16, Olfml1,
Gpc1, Prl5a1, Fgf16, Dkk3, Wfdc9, Prss58, Ctf2, Testin, Tshb, Wfdc5, Defb3, Serpina1f, Prl8a7, Prss59, Serpini2, Prl2a1, Prss45, Fetub, Sema3e, Prss39, Paepl1, Defb39, Inhbe, Tnfsf14, Prl3d1l1,
Tectb, Wfdc18, LOC108352824, Prl3c1, Prl2b1, Gpc2, Serpina9, Try10, Wfdc10a, Fndc4, Pon2, Rspo4, Fam3c, Lyc2, Clul1, Fgf20, Prrg2, Cfhr1, Fgf18, Crispld1, Pbsn, Chrdl2, Wfdc15b, Sfrp5, Bpifa5,
Cdnf, Wfdc16, Tinagl1, Lalba, Serpinb6el1, Try5, LOC120103159, Sema3d, Serpinb5, Prl6a1, Prl3d4, Prl7a3, Defb38, R3hdml, Glipr2, Wfdc2, Kazald1, Fstl1, F10, Olfml2a, Obp2b, Crisp1, Serpinb2, Serpinb13, Serpind1,
Ifna4l1, Sval2, Bsph1, Fgf4, Fgf5, Stc2, Tll2, Prl8a4, Lhb, Serpina10, Defa8, Ifne

Genes annotated directly: is active in, IBA (129):
Clec3a, Qsox2, Hist1h2bg, Klk1b3, Tpsg1, Gzmf, Moxd2, Klk1c2, Prss30, Pik3ip1, Klk9, RT1-M2, Bgn, Lxn, Mmp15, Fgf3, Enpep, ENSRNOG00000069479, Acta2, Ckb, RT1-A, H2-m10.6l, Prss32, Kera, Adam15,
Bcam, Cpa6, Mmp11, RGD1306474, Epcam, H3c13, Csmd1, Prss56, RT1-M6-2, Ear1, Vch, Raet1l, Ctsj, H60al, Lrrtm2, H2bc4, Klk1c8, Astl, Klk1c12, Nid2, Ctsm, Klk1c9, Chi3l3, Ctsml1, Tfpi2,
Ctsr, Ppt2, Zpld1, Ctsll3, Klk1c6, Zp3r, Klk5l1, Mmp17, Cts7l2, Cpd, Plbd2, Tnfsf15, Cd46l1, Mmp23, Oit3, Prss48, Ctsc, Gpc6, Fcgrt, LOC120093064, Glipr1l2, Prss51, Csmd3, Icam2, Hist3h2ba,
Npepps, Omd, Raet1ll1, Ctsq, Trhde, Mmp25, Klk1c4, Mcpt1, Gpc3, Cd46, LOC120097727, Cyssl1, Fzd9, Ctso, Mmp28, Cuzd1, Mr1, LOC120093164, Fzd10, Tpo, Mmp16, Epx, Ear1l1, Vwde, Lum,
Cr1l, ENSRNOG00000066972, Podnl1, Sbp, Cilp2, Actg2, Mcpt10, Prelp, RT1-M1-5, Cts8l1, Prss46, Bricd5, Cd1d1, H3c15, Rnase17, Pglyrp2, Fam151a, Klk1c3, Klk1, Gzmfl1, Prss21, P22k15, Cfc1, Ace3, Mill2,
Mmp24, Mep1a, Klk12, Cela3b

Genes annotated directly: is active in, IBA | located in, IEA; ISO (153):
Ache, Aggf1, Apcs, C1ql2, C1ql3, C1ql4, C1qtnf1, C1qtnf12, C1qtnf6, C1qtnf7, C1qtnf9, C1rl, C4bpa, Ca6, Cbln3, Cbln4, Ccdc3, Ccl1, Ccl24, Ccl4, Ccl7, Chgb, Clec18a, Colec10, Cpa4,
Cpxm1, Creg1, Crisp3, Csn2, Cst7, Cst8, Cts7, Ctsd, Cxcl13, Cxcl9, Defa3, Defa5, Defb14, Defb4, Defb43, Defb5, Dhh, Dhrsx, Dkk2, Eda, Edn3, Elane, Eppin, Fam20a, Fgf10,
Fgf9, Flrt1, Gdf11, Gdf3, Gkn1, Gkn3, Glipr1l1, Gpha2, Grem2, Hexb, Hgfac, Hpx, Hrg, Hrgl1, Ifna1, Ifnl1, Ifnl3, Igfbp4, Igfbpl1, Il1f10, Il20, Il27, Il36a, Il36g, Il36rn,
Itln1, Kcp, Klk11, Klk13, Klk5, Klk6, Kng1, Lcn1, Lefty1, Leg1, Lipi, Loxl4, Lpo, Ltf, Lyg2, Lypd8, Lyz2, Metrn, Mmp14, Msmp, Mst1, Mydgf, Napsa, Nmb, Nodal,
Odam, Olfm3, Olfm4, Pf4, Pgc, Pip, Pkdcc, Plbd1, Pltp, Proz, Prss3, Prss33, Pxdn, Rnase6, Rs1, Rspo1, Scube1, Scube3, Sema3c, Sema4d, Sfrp2, Smoc2, Sostdc1, Spink5, Spink7,
Spock1, Stc1, Sulf2, Tac4, Tafa1, Tff2, Tpsab1, Twsg1, Umodl1, Vegfb, Vegfc, Vegfd, Vwc2, Vwc2l, Wfdc21, Wfikkn1, Wfikkn2, Wnt1, Wnt10a, Wnt10b, Wnt11, Wnt16, Wnt2b, Wnt4, Wnt7a,
Wnt8a, Wnt9a, Xcl1

Genes annotated directly: located in, ISS; IEA (12):
Odaph Mgat4a Apela Spata6 B4galt1 Lypd6 Pla2g5 Amtn Ngrn Fcna Spink2 Cst11

Genes annotated directly: is active in, IBA | located in, ISS; IEA (5):
- Reg3a (regenerating islet-derived 3 alpha)
- Gpx3 (glutathione peroxidase 3)
- Habp2 (hyaluronan binding protein 2)
- Cpb1 (carboxypeptidase B1)
- Prss2 (protease, serine, 2)

Genes annotated directly: is active in, IBA | located in, ISS; IEA; ISO (51):
- Cklf (chemokine-like factor)
- Olfm1 (olfactomedin 1)
- Zg16 (zymogen granule protein 16)
- Lox (lysyl oxidase)
- Pdgfc (platelet derived growth factor C)
- Klk8 (kallikrein related-peptidase 8)
- Cbln2 (cerebellin 2 precursor)
- Cela1 (chymotrypsin like elastase 1)
- Mzb1 (marginal zone B and B1 cell-specific protein)
- Cpz (carboxypeptidase Z)
- Pla2g15 (phospholipase A2, group XV)
- Fndc5 (fibronectin type III domain containing 5)
- Flrt3 (fibronectin leucine rich transmembrane protein 3)
- Artn (artemin)
- Dcn (decorin)
- Gzmm (granzyme M)
- Mfge8 (milk fat globule EGF and factor V/VIII domain containing)
- Apof (apolipoprotein F)
- Fgf1 (fibroblast growth factor 1)
- Rnase4 (ribonuclease A family member 4)
- Pdgfa (platelet derived growth factor subunit A)
- Liph (lipase H)
- Gp2 (glycoprotein 2)
- C1qb (complement C1q B chain)
- Cbln1 (cerebellin 1 precursor)
- LOC103689940 (pancreatic alpha-amylase-like)
- Cela2a (chymotrypsin like elastase 2A)
- LOC120100609 (pancreatic alpha-amylase-like)
- Dbh (dopamine beta-hydroxylase)
- Olfm2 (olfactomedin 2)
- Pcsk2 (proprotein convertase subtilisin/kexin type 2)
- Bpifa1 (BPI fold containing family A, member 1)
- Vgf (VGF nerve growth factor inducible)
- Cpa1 (carboxypeptidase A1)
- Scg2 (secretogranin II)
- Sulf1 (sulfatase 1)
- Amy2a3 (amylase 2a3)
- Prss57 (serine protease 57)
- Igsf10 (immunoglobulin superfamily, member 10)
- Egfl7 (EGF-like-domain, multiple 7)
- Myoc (myocilin)
- Flrt2 (fibronectin leucine rich transmembrane protein 2)
- Cpa2 (carboxypeptidase A2)
- LOC120100610 (pancreatic alpha-amylase-like)
- Grn (granulin precursor)
- Fst (follistatin)
- Clec11a (C-type lectin domain containing 11A)
- Mep1b (meprin A subunit beta)
- Spink6 (serine peptidase inhibitor, Kazal type 6)
- Nbl1 (NBL1, DAN family BMP antagonist)
- Erfe (erythroferrone)

Genes annotated directly: located in, ISS; IEA; ISO (89):
A1bg, Acp3, Adgrg1, Adissp, Aebp1, Apoc2, Apod, Arsi, Arsk, Asah1, Atrn, B4galt4, C9orf72, Calu, Ccdc134, Cd44, Cd48, Cd74, Cd99l2, Ceacam16, Chlsn, Cryab, Cspg5, Dao, Dnase1,
Dnase1l3, Efemp1, Efna1, Enpp3, Entpd5, Ero1a, Fabp5, Fbxo45, Fcnb, Fgg, Gars1, Gpi, Gpr15lg, Hdgf, Hmgb2, Hmgb2l1, Hmgb2l2, Hsp90ab1, Hspb6, Hyal1, Hyal3, Ifi30, Il11ra1, Itm2b, Jam3,
Kars1, Kl, Lag3, Lgals1, Lipf, Ltbp1, Lyzl4, Mapt, Mbtps1, Mepe, Mgat5, Muc2, Nlrp3, Nptx1, Pgrmc1, Pgrmc2, Pigr, Pla2g1b, Plod3, Ppia, Prap1, Prg2, S100a4, Scg5, Sdc1,
Sdc4, Snca, Sorl1, Srgn, Srpx2, St8sia2, Svbp, Svep1, Tex101, Timp1, Tmem98, Vcan, Xylt2, Ybx1

Genes annotated directly: located in, IEA; ISO (196):
A2ml1, Adamts14, Adamts15, Adamts20, Adamts5, Adamts9, Adamtsl2, Adamtsl5, Adgrb1, Adgrb2, Agr2, Amn, Angpt4, Angptl1, Angptl3, Angptl7, Apoa4, Asz1, Bmper, Bpifa2, Bpifb1, C1qtnf2, C1qtnf3, C1qtnf4, C1r,
C4bpb, C7, Calr, Ccbe1, Ccl27, Ccl28, Ccn6, Cd163, Cd63, Cdh1, Cer1, Cfp, Chid1, Chsy1, Ciroz, Col3a1, Col5a3, Col6a2, Colec11, Copa, Crb1, Creld2, Crtap, Cstb, Ctrl,
Cyb5d2, Defb21, Dipk2a, Dlk1, Dmbt1, Dmkn, Dnajb11, Dpp4, Draxin, Dsc3, Ebi3, Ecm1, Emilin1, Emilin2, Enpp6, Ephb2, F13a1, F13b, Fabp3, Fam237a, Fam3d, Fap, Fgb, Fgf8, Fgfbp1,
Fgfbp3, Fjx1, Flt3lg, Fuca2, Galnt2, Gba1, Gla, Glb1, Gpx5, Hmcn1, Hmcn2, Ifi35, Ifnar2, Il17c, Il17d, Il36b, Il4i1, Inhca, Isg15, Itgam, Jchain, Kitlg, Klk7, Lama1, Lama5,
Lgals3bp, Lgals4, Lgi3, Lgi4, Lman2, LOC134482775, Loxl1, Loxl3, Lrg1, Lrp8, Lrrc17, Ly96, Man2b1, Man2b2, Matn3, Mertk, Mfap4, Miso1, Mmrn2, Mtcl2, Muc13, Muc5b, Nampt, Naxe, Ncan,
Ndfip1, Ndp, Nenf, Nicol1, Nmi, Npc1, Npc2, Npnt, Npw, Nrcam, Ntn3, Obp2a, Otol1, Paep, Pcdh12, Pcsk5, Pi15, Pi16, Pibf1, Pkhd1, Pla2g2d, Pla2g2e, Pla2g2f, Pla2g3, Pm20d1,
Pradc1, Prg4, Prok1, Prtn3, Ptgfr, Ptx3, Pycard, Rbp3, Retnlb, Rnaset2, Rspo2, Rspo3, S100a13, Scg3, Scgb3a2, Serpina5, Serpinb9, Sfrp1, Slit2, Slit3, Slpi, Slurp1, Slurp2, Spon2, Ssc5d,
St8sia4, Tek, Tgfbi, Tgm4, Tmprss11e, Tmprss4, Tmprss6, Tnfsf12, Tnxb, Tub, Txn1, Vash1, Vnn3, Vstm2a, Vstm4, Vwa1, Vwa2, Wnt2, Wnt3, Wnt3a, Wnt9b

Genes annotated directly: located in, ISO (205):
Lgmn Dnajc9 Tspear Dnase2b Pmel Mir15b Hmgn2 Cd6 Adamts3 Ltbp3 Gbp1 Spock3 Adgrf1 Nrp2 Aoah Fcer2 Mir133a1 Mir31 Pcsk6 Epor Apoo H2bc21 Casp1 Kit Vash2
Casp4 H2bc8 Mir142 Mir146a Pla2g6 H2bc27 Aga Tbc1d15 Thsd7a Cd177 Pate2 Mir3582 Pebp4 S100a7l2 S100a7a Mir194-1 Lyzl6 Cd5l Pcdh15 Prcd Mir1a-1 Obscn Mir301a H2bc18 Alcam
Hba-a2 Havcr2 Vasn Mir126a Sez6 Akr1b10 Mpeg1 Mir16-2 Cyp4a1 Lgals5 mt-Nd4 Fam20c Mir451a Tpt1 Fau Fbrs Aimp1 Mir21 Gask1a Il17ra Erbb3 Lama4 Tulp1 Mir17 Stx4
Tor2a Arsg Comt Tgfbr2 H2bc3 Mir223 Rap1gds1 Mir181a2 Mdfic Col6a6 Mir191 Fam174c Csta Mir30c1 Mir30b Mir1 Col15a1 Tnfrsf1a Lamb1 Tenm1 Fcmr Mir181a-1 Tctn1 Cdh13 Mir132
Utp11 Tnc Adam9 Tpt1l3 Tpt1l2 Hjv Scn1b Epha3 Col2a1 Il6st Axl Dspp H2bc12l1 Spn Mir192 Chadl Txndc16 Ang Il31 Pgk1 Prss22 Mir93 Hbb-b1 Mir30c2 Pdia6
Cd2 Fbln7 Mir26a1 Klk14 Clstn1 Cd34 Cxadr Pecam1 Mmp12 Mir28 Fbln1 Nectin4 RT1-M3-1 Adgrv1 Pdia4 Mir106a Col25a1 Hba-a1 Cd274 Nectin1 H2bc12 Spaca7 Plxdc1 Mir194-2 Dsg2
Podn Zbed3 Vldlr Prom1 Nrp1 Ucma Stx2 Hspg2 Oprpn Mir322-2 H2bc9 Cilp Col6a5 Cd8a Mir20b Plxnb1 Cry2 Kirrel3 Rpl39 Ptprr Mir24-2 Mir361 Fkbpl Tafa4 Fcgr3a
Slitrk1 Hpn C10h17orf99 Adamts4 H2bc14 Mir322 Lilra5 Tmprss13 Ly6k Nrn1 Mir24-1 Cthrc1 Pten Lifr Man2a1 Pate4b Tmem119 Eva1c Manba Akr1b15 Emc10 Il13ra2 Thsd4 Mir320a Gsdmd
Fkrp Ceacam1 S100a16 Lamp2 Idua

Genes annotated directly: is active in, ISO | located in, IEA; ISO (6):
- Clcf1 (cardiotrophin-like cytokine factor 1)
- Fbn2 (fibrillin 2)
- Hpse (heparanase)
- Ndnf (neuron-derived neurotrophic factor)
- Tac3 (tachykinin precursor 3)
- Tnfsf10 (TNF superfamily member 10)

Genes annotated directly: is active in, IBA | located in, IEA; ISS; ISO (18):
- Asip (agouti signaling protein)
- Bmp10 (bone morphogenetic protein 10)
- Bpi (bactericidal/permeability-increasing protein)
- Calcb (calcitonin-related polypeptide, beta)
- Ccl3 (C-C motif chemokine ligand 3)
- Ccn4 (cellular communication network factor 4)
- Ccn5 (cellular communication network factor 5)
- Defb1 (defensin beta 1)
- F9 (coagulation factor IX)
- Fshb (follicle stimulating hormone subunit beta)
- Gal (galanin and GMAP prepropeptide)
- Igfbp5 (insulin-like growth factor binding protein 5)
- Il7 (interleukin 7)
- Krtdap (keratinocyte differentiation associated protein)
- Ppy (pancreatic polypeptide)
- Pthlh (parathyroid hormone-like hormone)
- Serpina12 (serpin family A member 12)
- Serpinb1a (serpin family B member 1A)

Genes annotated directly: is active in, IBA | located in, ISO (33):
- Angptl8 (angiopoietin-like 8)
- Anpep (alanyl aminopeptidase, membrane)
- Col6a3 (collagen type VI alpha 3 chain)
- Cripto (cripto, EGF-CFC family member)
- Cst5 (cystatin D)
- Cts8 (cathepsin 8)
- Cxcl16 (C-X-C motif chemokine ligand 16)
- Ddt (D-dopachrome tautomerase)
- Gusb (glucuronidase, beta)
- Gzma (granzyme A)
- H2bc6 (H2B clustered histone 6)
- H2bcl1 (H2B clustered histone like 1)
- H2bcl2 (H2B clustered histone like 2)
- Hexa (hexosaminidase subunit alpha)
- Hfe (homeostatic iron regulator)
- Hist1h2bo (histone cluster 1 H2B family member O)
- Hist1h2bq (histone cluster 1 H2B family member Q)
- Icam4 (intercellular adhesion molecule 4, Landsteiner-Wiener blood group)
- Klk1c10 (kallikrein 1-related peptidase C10)
- LOC100361866 (eosinophil cationic protein-like)
- LOC102553861 (granzyme-like protein 1-like)
- Mill1 (MHC I like leukocyte 1)
- Prss29 (serine protease 29)
- Rarres1 (retinoic acid receptor responder 1)
- Rnase3 (ribonuclease A family member 3)
- RT1-A2 (RT1 class Ia, locus A2)
- Sele (selectin E)
- Semg1 (semenogelin 1)
- Tacstd2 (tumor-associated calcium signal transducer 2)
- Tafa3 (TAFA chemokine like family member 3)
- Tff3 (trefoil factor 3)
- Tnfsf4 (TNF superfamily member 4)
- Zg16b (zymogen granule protein 16B)

Genes annotated directly: located in, IEA; ISS; ISO (9):
Apoa2, Ccl17, Cga, Comp, Epdr1, Htra1, Il21, Ppial4d, Thbs4

Genes annotated directly: is active in, IBA; ISO | located in, IEA; ISO (11):
C1qtnf5, Cblif, Chrd, Csn3, Faslg, Hbegf, Ihh, Nrg3, Pglyrp1, Scube2, Serpina6

Genes annotated directly: is active in, ISO | located in, IEA (8):
- Ccl9 (C-C motif chemokine ligand 9)
- Epgn (epithelial mitogen)
- Il19 (interleukin 19)
- Nmu (neuromedin U)
- Nrg4 (neuregulin 4)
- Nrtn (neurturin)
- Trh (thyrotropin releasing hormone)
- Vip (vasoactive intestinal peptide)

Genes annotated directly: is active in, IEA; ISO | located in, IEA; ISO (4):
Crlf1, Btc, Il23a, Mmrn1

Genes annotated directly: located in, ISS; ISO (6):
Acrbp, Dpep1, Erap1, Tsku, Xylt1, Zp3

Genes annotated directly: is active in, ISO (7):
Hspbp1 Sprr2a Abcc6 Prep Wdr72 Ankh Abcg2

Genes annotated directly: is active in, ISO | located in, ISS; IEA; ISO (6):
- Il11 (interleukin 11)
- Hspa1a (heat shock protein family A (Hsp70) member 1A)
- Ninj1 (ninjurin 1)
- Hspa1b (heat shock protein family A (Hsp70) member 1B)
- Aoc1 (amine oxidase, copper containing 1)
- Cntf (ciliary neurotrophic factor)

Shown not to apply (7):
- Cpxm2 (carboxypeptidase X (M14 family), member 2): located in, ISO
- Fbln1 : located in, ISO
- Fgf22 (fibroblast growth factor 22): located in, ISO
- Furin : located in, ISO
- Pnliprp1 : located in, ISO
- Tsku : located in, ISO
- Vnn1 (vanin 1): located in, ISO

Further genes annotated to more specific terms (281):
Slc30a3, Col14a1, H2ax, Igh-6, Bloc1s5, Ntn4, Mir145, Aspn, Nlgn1, Slc12a1, Vit, Megf8, Gpc4, Mir10b, Col28a1, Plaa, Adamts17, Mir29b-3, Egflam, Col12a1, Hsp90aa1, Mir503, Clic1, Col9a1, Mir29b2,
Ca4, Ltbp4, Frem2, Mir503-2, Impg1, Col5a1, Ccdc80, Scnn1g, Clic3, Zp2, Col6a4, Aldoa, Rap2b, H2ac4, Has2, Hspa4, Ogn, Hspa8, Rpsa, Aldh1a1, Slc9a3, Gfod2, Hist1h2af, H2ac12, Prom2,
Mir19b2, Mmp20, Mirlet7c-1, Hapln1, Mirlet7f-1, hist1h2ail2, Adamtsl1, Slc12a3, Mir208a, Egfl6, Park7, Rtbdn, Itga2b, Adamts19, Frrs1, Gria3, Mirlet7a1, H2ac20, Smc3, Hist1h2ac, Mir34a, Cd86, Ppfia3, Mir125a, Tspan9,
Hapln3, Ttc27, Hist1h3b, Rbmx, Plod1, Runx1, Scnn1a, Mir29a, Mir423, Adamts8, Enam, LOC100910554, Mmp19, H2ac21, Mmp10, Col27a1, Dlg1, Fras1, Lrit1, Ap3b1, Lama3, Slc26a4, Actg1, Hist1h2ai, Timp3,
Dtnbp1, Mir30d, Mirlet7f2, Mir143, Efna5, Plod2, Spock2, Snx18, Gprc5d, Gsto1, Epyc, H2ac23, Glg1, Scara3, Slc2a4, Mirlet7b, P3h1, Col9a2, Rab5b, Tgm2, Grip1, Mir26b, Creld1, Col4a3, Rell2,
Dicer1, H2aj, Mir125b1, Dmp1, Mir195, Mir125b2, C20h6orf15, Lamb3, Mir342, Lamc1, Adamts16, Aldh3a1, Impg2, Mir27b, Mirlet7c-2, Pmp22, Hist1h2ah, Rab11a, Lama2, Rab4a, Lamc3, H2ac18, Cd151, H2ac10, Col17a1,
Mir22, Pcyox1, Epcip, Hist2h2aa2, Ltbp2, Kif12, Adamts12, Xpnpep2, Entpd2, Mfap1a, Mir122, Acy1, Adamtsl4, Igg-2a, Mmp27, Megf9, H2ac25, Syt4, Rnh1, Aqp2, Ccin, Sned1, Ist1, Hsd17b12, Mir19b1,
Nav2, Col20a1, Slc11a2, Aqp1, Scnn1b, Gp6, LOC100909977, Gpc5, C11h22orf39, Cd47, Krt13, Gria2, Mir328, Nphs1, Grin1, Mir20a, Mirlet7a-2, Sri, Col16a1, Muc1, Itgb1, Col11a1, Efemp2, Arc, Gprc5c,
Ago2, Ecm2, Mir671, Mfap5, Mamdc2, Tsg101, Amelx, Selenos, Ahnak, Tnn, Actg1l1, Tfip11, Mir27a, Grin2b, Cask, Spag6, Frem3, Colq, Phospho1, H2ac1, Rbmxl1, Adamtsl3, Col9a3, H3c1, Frem1,
Hapln4, Mirlet7f-1os, Arrdc1, Arrdc4, Bloc1s6, Optc, Lamb2, Hpse2, Podxl, Cylc2, Haus8l2, Itga6, Slc1a1, Hapln2, Col4a6, Tnr, Cd81, Has3, Mir23a, Adamts2, Mir106b, Ap3d1, Serac1, Adamts18, Nyx,
Naglu, Peg10, Nid1, Hist1h2an, Cylc1, Smoc1, Gria1, Pkhd1l1, Cubn, Hist1h2al1, Dnm3, Adgrb3, Anxa2, H3c10, Mmp1b, Mir19a, Zp4, Mir29b1, Gprc5b, Col4a4, Snapin, Zp1, Spon1, Col4a5, Sord,
Col19a1, P3h2, Mfap2, Mir193b, Cdh8, Hexd

Identifier: GO:0005576
Synonyms: extracellular
Parent terms: is a cellular anatomical structure
Child terms with annotated genes: external encapsulating structure (398); hyaluranon cable (2); synaptic cleft (32); extracellular organelle (209); mucus layer (10); blood microparticle (13); perisynaptic space (4); extracellular protein-containing complex (132)
